Organism: Homo sapiens
Source: KEA3, Cheng.PPI library
Content: binding partners compiled by Cheng and colleagues

Interacting proteins (7):
- GPKOW (G-patch domain and KOW motifs)
- NEDD4 (NEDD4 E3 ubiquitin protein ligase)
- NEDD4L (NEDD4 like E3 ubiquitin protein ligase)
- PKIA (cAMP-dependent protein kinase inhibitor alpha)
- PRKAR1A (protein kinase cAMP-dependent type I regulatory subunit alpha)
- PRKAR2A (protein kinase cAMP-dependent type II regulatory subunit alpha)
- SMAD6 (SMAD family member 6)

Kinase: PRKX (protein kinase cAMP-dependent X-linked catalytic subunit)
